# GO0043691 reverse cholesterol transport

Organism: Rattus norvegicus
Source: miEAA, miRWalk GO mature

microRNAs (3):
rno-miR-125a-3p, rno-miR-125a-5p, rno-miR-455-5p
